Gene list: FAS
Species: Homo sapiens
Database: Harmonizome dataset MSigDB Cancer Gene Co-expression Modules
Description: Fas cell surface death receptor. The protein encoded by this gene is a member of the TNF-receptor superfamily. This receptor contains a death domain. It has been shown to play a central role in the physiological regulation of programmed cell death, and has been implicated in the pathogenesis of various malignancies and diseases of the immune system. The interaction of this receptor with its ligand allows the formation of a death-inducing signaling complex that includes Fas-associated death domain protein (FADD), caspase 8, and caspase 10. The autoproteolytic processing of the caspases in the complex triggers a downstream caspase cascade, and leads to apoptosis. This receptor has been also shown to activate NF-kappaB, MAPK3/ERK1, and MAPK8/JNK, and is found to be involved in transducing the proliferating signals in normal diploid fibroblast and T cells. Several alternatively spliced transcript variants have been described, some of which are candidates for nonsense-mediated mRNA decay (NMD). The isoforms lacking the transmembrane domain may negatively regulate the apoptosis mediated by the full length isoform. [provided by RefSeq, Mar 2011] (NCBI Entrez Gene Database, 355)
Link: http://www.broadinstitute.org/gsea/msigdb/cards/MORF_TNFRSF6
Set type: co-expressed gene
Association: gene-gene associations by co-expression of genes across collections of microarray samples
Measurement: gene expression by microarray or RNA-seq

Genes (169):
ABCB10, ABCC8, ABO, ADAM20, ADAMTSL3, AMMECR1, AOC4P, APOBEC1, AQP7, ARL3, ASB4, ATF2, ATP4B, ATP8B1, ATXN3, B4GALT6, BCL2L11, BMP10, BRD4, CACNA2D1, CADM4, CALN1, CAMK4, CCL16, CCR3,
CD8A, CDC73, CELA2B, CEP162, CFH, COL19A1, COL8A1, COLGALT2, COQ7, COX6A2, CPB2, CRHR1, CXCL5, CYP2D6, CYP2E1, DBT, DKFZP434C153, DMD, DRC3, EDIL3, ELAVL2, EPHB2, ERCC4, EXOC4, F2RL3,
FAM13A, FAM153B, FAS, FBXL4, FGF18, FGF2, FLRT2, FNTB, FOSL1, FSHR, FUT1, FZD5, GCA, GCM1, GJB5, GLRA3, GNG4, GPR171, GPR18, GPR19, GRIK1, GUCY2F, H3C6, HCRTR2, HNF1A,
HTR1E, IFNA10, IGKV7-3, IL11RA, IL16, IL5, IPO9, ITIH3, JRKL, KDR, KLRC4, KRR1, KRT2, KRT34, LDB3, LECT2, LGI1, LORICRIN, MAGEA8, MAGEA9, MAP2, MC5R, MDM2, MLLT10, MSL3,
NHEJ1, NOS2, NPFF, NR1I2, NR3C2, NTNG2, OCM, OPCML, OR2B6, P2RY10, PART1, PCM1, PDE6A, PGM3, PHF10, PHLDB1, PHOX2B, PLPPR4, POLR1HASP, POU6F1, PPM1E, PSG1, PTPRB, PVR, R3HCC1L,
RAD51D, RB1CC1, RORB, RPS6KA5, RREB1, RUNX2, RXRG, S100A5, SERPINA4, SGPL1, SIM2, SLC15A1, SLC22A6, SLC26A4, SLC33A1, SLC4A8, SLC6A2, SOAT2, SPA17, SPAG11B, SPATA2, STAC, SULT4A1, SUPT3H, TANC2,
TBX19, TBXT, TENM4, TFDP2, TMEM26, TPD52, TSSK2, TTTY1, VSTM4, WBP4, ZBTB14, ZBTB40, ZNF134, ZNF141, ZNF157, ZNF200, ZNF202, ZNF266, ZSCAN26
